Organism: Homo sapiens
Source: Harmonizome dataset HMDB Metabolites of Enzymes
Set type: metabolite
Association: protein-metabolite associations by manual literature curation
Measurement: association by literature curation

Genes (26):
APOC2 CEL CES1 DGAT1 DGAT2 GPAT3 LIPC LIPE LIPF LIPG LPL MGLL MOGAT1 MOGAT2 MOGAT3 MTTP P4HB PLB1 PLIN4 PNLIP PNLIPRP1 PNLIPRP2 PNLIPRP3 PNPLA2 PNPLA3
PNPLA4

Set: TG(18:2(9Z,12Z)/18:0/22:6(4Z,7Z,10Z,13Z,16Z,19Z))[iso6]
Link: http://www.hmdb.ca/metabolites/HMDB10478
